Structure: adult labral sense organ
Species: Drosophila melanogaster
Database: Alliance of Genome Resources curated wild-type expression
Description: Sense organ that extends along the adult hypopharynx. It comprises a heterogeneous group of nine sensilla, numbered from proximal to distal, containing a total of 8 mechanosensory and 10 gustatory receptor neurons. Three of these sensilla are gustatory, one with 3 neurons and the others with one each. The remaining 6 sensilla are mechanosensory (Nayak and Singh, 1985). It develops from the dorsal pharyngeal sense organ.
Identifier: FBbt:00004146
Synonyms: adult labial organ; LSO; lso
Parent terms: is a adult sense organ; is a pharyngeal sense organ; part of adult hypopharynx

Genes expressed here (18):
- ChAT (Choline acetyltransferase): (adult stage, in situ reporter) PMID:8586966
- Desi (Desiccate): (adult stage, in situ reporter)
- Eaat2 (Excitatory amino acid transporter 2): (adult stage, in situ reporter) PMID:21484805
- Gr22e (Gustatory receptor 22e): (adult stage, in situ reporter) PMID:15202999
- Gr23a (Gustatory receptor 23a): (adult stage, in situ reporter) PMID:28535667
- Gr28b (Gustatory receptor 28b): (adult stage, in situ reporter) PMID:15202999; (adult stage, in situ reporter) PMID:18067151
- Gr2a (Gustatory receptor 2a): (adult stage, in situ reporter) PMID:11257221; (adult stage, in situ reporter) PMID:28535667
- Gr43a (Gustatory receptor 43a): (adult stage, in situ reporter) PMID:28535667
- Gr57a (Gustatory receptor 57a): (adult stage, in situ reporter) PMID:28535667
- Gr64f (Gustatory receptor 64f): (adult stage, in situ reporter) PMID:23178127
- Gr66a (Gustatory receptor 66a): (adult stage, in situ reporter) PMID:15202999
- Gr93d (Gustatory receptor 93d): (adult stage, in situ reporter) PMID:28535667
- lncRNA:sphinx (long non-coding RNA:sphinx): (adult stage, in situ reporter) PMID:21541324
- Obp19c (Odorant-binding protein 19c): (adult stage, in situ reporter) PMID:11729153
- Obp56b (Odorant-binding protein 56b): (adult stage, in situ reporter) PMID:11729153
- Obp56e (Odorant-binding protein 56e): (adult stage, in situ reporter) PMID:11729153
- Poxn (Pox neuro): (adult stage, in situ reporter) PMID:12421707
- pros (prospero): (adult stage, in situ reporter) PMID:9592110
